Disease: endometrial serous adenocarcinoma
Species: Homo sapiens
Database: Alliance of Genome Resources disease annotations
Description: A uterine corpus cancer that is characterized histologically by papillae with fibrovascular cores, marked nuclear atypia, psammoma bodies and cilia.
Identifier: DOID:5750
Synonyms: PAPILLARY CARCINOMA OF THE CORPUS UTERI; type 2 endometrial cancer; Type 2 endometrial carcinoma; Type II endometrial cancer; type II endometrial carcinoma; UPSC
Parent terms: is a endometrial adenocarcinoma; is a serous cystadenocarcinoma; is a uterine corpus cancer
Evidence codes: IAGP association of genotype and phenotype; IEA electronic annotation

Associated genes (2):
- BRCA2 (BRCA2 DNA repair associated): implicated, IAGP PMID:16650962
- POLE (DNA polymerase epsilon, catalytic subunit): implicated via orthology, IEA based on POL2 (Sce)
